# nuclear envelope organization

Organism: Homo sapiens
Source: Gene Ontology annotations
Aspect: biological process
Evidence codes: IBA biological aspect of ancestor; IDA direct assay; IEA electronic annotation; IMP mutant phenotype; ISS sequence or structural similarity; TAS traceable author statement

A process that is carried out at the cellular level which results in the assembly, arrangement of constituent parts, or disassembly of the nuclear envelope.

Genes annotated directly (16):
- CTDNEP1 (CTD nuclear envelope phosphatase 1): involved in, IDA PMID:17420445
- DES (desmin): involved in, ISS; IEA
- DMPK (DM1 protein kinase): involved in, IMP PMID:21949239; IBA; IEA
- LEMD2 (LEM domain nuclear envelope protein 2): involved in, IMP PMID:17097643
- LMNA (lamin A/C): involved in, IDA PMID:2188730; IDA PMID:24741066; IMP PMID:27534416; IDA PMID:37788673; 3 more
- LMNB1 (lamin B1): involved in, IMP PMID:32910914; IBA; IEA
- LMNB2 (lamin B2): involved in, IBA
- NUP155 (nucleoporin 155): acts upstream of or within, IDA PMID:19070573
- NUP93 (nucleoporin 93): involved in, IDA PMID:26878725
- REEP3 (receptor accessory protein 3): involved in, IMP PMID:23911198
- REEP4 (receptor accessory protein 4): involved in, IMP PMID:23911198
- TMEM170A (transmembrane protein 170A): involved in, IMP PMID:26906412
- TMEM201 (transmembrane protein 201): involved in, IMP PMID:21610090
- TOR1A (torsin family 1 member A): involved in, ISS
- VPS4A (vacuolar protein sorting 4 homolog A): involved in, TAS (happens during interphase) PMID:28242692
- ZMPSTE24 (zinc metallopeptidase STE24): involved in, IEA

Complexes and other annotated entities (1):
- ESCRT-III complex: involved in, TAS (happens during interphase) PMID:28242692

Further genes annotated to more specific terms (38):
AKAP8L, ANKLE2, ATR, BANF1, BROX, CDK1, CHMP1A, CHMP1B, CHMP2A, CHMP2B, CHMP3, CHMP4A, CHMP4B, CHMP4BP1, CHMP4C, CHMP5, CHMP6, CHMP7, DCTN1, EMD, GPER1, LPIN1, NEK6, NEMP1, PADI4,
PLK1, PRKCA, PRKCB, RCC1, SIRT2, SPAST, TARDBP, TMEM43, TOR1AIP1, TOR1B, UBE2I, VPS4B, VRK1

Identifier: GO:0006998
Synonyms: nuclear envelope organisation
Parent terms: is a membrane organization; part of nucleus organization; part of endomembrane system organization
Child terms with annotated genes: nuclear membrane organization (44)
